Organism: Mus musculus
Source: miEAA, GO Annotations indirect mature

microRNAs (5):
- mmu-miR-450b-3p
- mmu-miR-3100-5p
- mmu-miR-1264-3p
- mmu-miR-181a-5p
- mmu-miR-124-3p

microRNA set: regulation of antimicrobial humoral response (GO:0002759)
